Gene list: decreased pulmonary function
Species: Homo sapiens
Database: Harmonizome dataset GWASdb SNP-Phenotype Associations
Link: http://jjwanglab.org/gwasdb/gwasdb2/gwasdb2/go_trait/HP:0005952
Set type: phenotype
Association: gene-phenotype associations by manual GWAS curation
Measurement: genetic association by data aggregation from genome-wide association and other genetic association studies

Genes (35):
YTHDC1 DNAH12 TMEM131L SULF1 NMU ABCC8 PAK5 USP47 HS3ST2 ABLIM1 PCDH15 NDUFB7 MTMR6 PPP2CA ATP9A SIRAL2 SMC1B ADCY9 C1orf21 PLXDC2 FHIP2A PTPRT ERICH1 DNER RFC4
GREM2 STAT4 TMEM237 UBR3 LRMDA IRF2 ZSCAN31 LOC400794 HECW1 EIF3D
